Gene class: Osteoporosis
Species: Homo sapiens
Database: Human Protein Atlas

Genes (16):
BANF1 COL1A1 COPB2 ESR1 GORAB LGR4 LRP5 MMP14 MTX2 NHERF1 NOTCH2 PLS3 SGMS2 SLC34A1 SLC7A7 WNT1
